# molybdenum cofactor sulfurtransferase activity

Organism: Mus musculus
Source: Gene Ontology annotations
Aspect: molecular function
Evidence codes: IBA biological aspect of ancestor; IEA electronic annotation; ISO sequence orthology; ISS sequence or structural similarity

Catalysis of the reaction: AH2 + L-cysteine + Mo-molybdopterin = A + H2O + L-alanine + thio-Mo-molybdopterin.

Genes annotated directly (1):
- Mocos (molybdenum cofactor sulfurase): enables, IEA; ISS; IBA; ISO; 1 more

Identifier: GO:0008265
Synonyms: Mo-molybdopterin cofactor sulfurase activity; Mo-molybdopterin cofactor sulphurase activity; molybdopterin cofactor sulfurase activity; molybdopterin synthase sulfurylase activity
Parent terms: is a sulfurtransferase activity
